Organism: Homo sapiens
Source: MSigDB 2026.2.Hs, GO biological process

Members (7):
- FN1 (fibronectin 1)
- GDNF (glial cell derived neurotrophic factor)
- NRP1 (neuropilin 1)
- NRP2 (neuropilin 2)
- PHOX2B (paired like homeobox 2B)
- SEMA3A (semaphorin 3A)
- SEMA3F (semaphorin 3F)

Gene set: GOBP_NEURAL_CREST_CELL_MIGRATION_INVOLVED_IN_AUTONOMIC_NERVOUS_SYSTEM_DEVELOPMENT
neural crest cell migration involved in autonomic nervous system development
Exact source: GO:1901166
